filamentous growth: absent (butan-1-ol)
Saccharomyces cerevisiae S288C, Saccharomyces Genome Database phenotype annotations

Parent terms: is a filamentous growth: absent

Genes whose perturbation gives this phenotype (18):
- GAS1 (1,3-beta-glucanosyltransferase GAS1): null, classical genetics, required for short-chain alcohol-induced filamentous growth PMID:15645503
- BNI1 (formin BNI1): null, classical genetics, required for short-chain alcohol-induced filamentous growth PMID:15645503
- CAP2 (F-actin-capping protein subunit beta): null, classical genetics, required for short-chain alcohol-induced filamentous growth PMID:15645503
- ILM1 (Ilm1p): null, classical genetics, required for short-chain alcohol-induced filamentous growth PMID:15645503
- UGO1 (mitofusin complex protein UGO1): null, classical genetics, required for short-chain alcohol-induced filamentous growth PMID:15645503
- BEM4 (Bem4p): unspecified, large-scale survey, nitrogen starvation medium (SLAD), alcohol-induced filamentous growth defect PMID:10637301
- TEC1 (Tec1p): null, classical genetics, nitrogen starvation medium (SLAD), tight alcohol-induced filamentous growth defect PMID:10637301
- YOR300W: null, classical genetics, required for short-chain alcohol-induced filamentous growth PMID:15645503
- BUD8 (Bud8p): unspecified, large-scale survey, nitrogen starvation medium (SLAD), alcohol-induced filamentous growth defect PMID:10637301
- PEA2 (Pea2p): null, classical genetics, required for short-chain alcohol-induced filamentous growth PMID:15645503
- CHD1 (chromatin-remodeling ATPase CHD1): unspecified, large-scale survey, nitrogen starvation medium (SLAD), alcohol-induced filamentous growth defect PMID:10637301
- ECM25 (Ecm25p): null, classical genetics, required for short-chain alcohol-induced filamentous growth PMID:15645503
- STE12 (homeodomain family transcription factor STE12): unspecified, large-scale survey, nitrogen starvation medium (SLAD), alcohol-induced filamentous growth defect PMID:10637301
- TPM1 (tropomyosin TPM1): null, classical genetics, required for short-chain alcohol-induced filamentous growth PMID:15645503
- SEC66 (Sec63 complex subunit SEC66): null, classical genetics, required for short-chain alcohol-induced filamentous growth PMID:15645503
- MSM1 (methionine--tRNA ligase MSM1): unspecified, large-scale survey, nitrogen starvation medium (SLAD), alcohol-induced filamentous growth defect PMID:10637301
- BEM1 (phosphatidylinositol-3-phosphate-binding protein BEM1): unspecified, large-scale survey, nitrogen starvation medium (SLAD), alcohol-induced filamentous growth defect PMID:10637301
- BUD2 (GTPase-activating protein BUD2): null, classical genetics, required for short-chain alcohol-induced filamentous growth PMID:15645503
